Gene set: pronephric nephron tubule morphogenesis
Species: Danio rerio
Database: FishEnrichr library Phenotype GeneRIF Predicted zscore
Set type: genes predicted for the term from their co-expression with genes already linked to it

Genes (80):
ahctf1, aqp3a, bmb, brca2, buc, ca15b, casp8, ccl25b, cd2ap, cdh1, cdx1b, cert1a, clcn2b, cldnb, crabp2b, creb3l2, crispld2, ctnna1, cxcl18b, cyp11a1.1, cyp1c1, dlx3b, dnmt1, dock1, egfra,
erbb2, flii, foxc1b, foxq1a, foxq1b, gdnfa, grhl1, hmgcs1, ism1, itga6b, itgb3a, jag1b, jdp2b, jmjd6, jupa, kif11, klf4, krt8, lnx2b, ltbp3, lum, mespaa, mid1ip1l, mul2, myh9a,
mylipa, ndr2, nox1, ntn5, p4ha2, pappa2, pard6gb, piezo1, pkd2, pkp2, plk1, ptges, runx2b, sass6, slc25a25a, slc26a2, spint1a, spry4, st14a, sulf1, tfap2c, tgfb1a, tjp3, tll1, tmprss4a,
tnpo2a, tp63, ubr3, urb2, wnt3a
